# male reproductive system disease

Organism: Homo sapiens
Source: Rat Genome Database disease ontology annotations
Further genes annotated only to more specific terms: 2809
Evidence codes: EXP inferred from experiment

A reproductive system disease that affects male reproductive organs.

Genes annotated directly (1):
- AR (androgen receptor): EXP from CTD PMID:25434310

Identifier: DOID:48
Synonyms: male genital disease; male genital diseases
Parent terms: is a reproductive system disease; is a Male Urogenital Diseases
Child terms with annotated genes: epididymis disease (4); spermatic cord torsion (3); male infertility (346); varicocele (12); penile disease (131); sexual dysfunction (52); testicular disease (471); prostate disease (1911); infertility (423); Male Genital Neoplasms (2072); Penis Agenesis (41); Sexually Transmitted Diseases (241)
